Compound: PD135181
Species: Homo sapiens
Database: Probes & Drugs

Targets (14):
- ERBB2 (erb-b2 receptor tyrosine kinase 2): covalent
- JAK2 (Janus kinase 2): covalent
- JAK1 (Janus kinase 1): covalent; biochemical pActivity 6.13
- ITK (IL2 inducible T cell kinase): covalent
- BTK (Bruton tyrosine kinase): covalent
- TXK (TXK tyrosine kinase): biochemical pActivity 5.52
- ERBB4 (erb-b2 receptor tyrosine kinase 4): covalent; biochemical pActivity 5.45
- BLK (BLK proto-oncogene, Src family tyrosine kinase): covalent
- TYK2 (tyrosine kinase 2): covalent
- JAK3 (Janus kinase 3): covalent; biochemical pActivity 7.11; cellular pActivity 6.3
- BMX (BMX non-receptor tyrosine kinase): covalent; biochemical pActivity 5.72
- TEC (tec protein tyrosine kinase): biochemical pActivity 5.05
- MAP2K7 (mitogen-activated protein kinase kinase 7): covalent
- EGFR (epidermal growth factor receptor): covalent
